microRNA set: positive regulation of keratinocyte differentiation (GO:0045618)
Species: Homo sapiens
Database: miEAA, GO Annotations indirect mature

microRNAs (354):
hsa-let-7a-5p, hsa-let-7b-5p, hsa-let-7c-5p, hsa-let-7d-5p, hsa-let-7e-5p, hsa-let-7f-5p, hsa-let-7g-5p, hsa-let-7i-5p, hsa-miR-100-5p, hsa-miR-103a-3p, hsa-miR-106a-5p, hsa-miR-106b-5p, hsa-miR-107, hsa-miR-10a-5p, hsa-miR-1178-5p, hsa-miR-1200, hsa-miR-1208, hsa-miR-122-5p, hsa-miR-1229-3p, hsa-miR-1236-3p, hsa-miR-124-3p, hsa-miR-1247-3p, hsa-miR-1250-3p, hsa-miR-1252-3p, hsa-miR-1252-5p,
hsa-miR-125a-3p, hsa-miR-125a-5p, hsa-miR-125b-5p, hsa-miR-126-5p, hsa-miR-1262, hsa-miR-1277-5p, hsa-miR-1292-3p, hsa-miR-1292-5p, hsa-miR-1293, hsa-miR-1294, hsa-miR-1301-3p, hsa-miR-133b, hsa-miR-1343-3p, hsa-miR-137-3p, hsa-miR-138-5p, hsa-miR-139-3p, hsa-miR-148b-3p, hsa-miR-153-5p, hsa-miR-155-5p, hsa-miR-16-5p, hsa-miR-17-3p, hsa-miR-17-5p, hsa-miR-181a-5p, hsa-miR-181b-5p, hsa-miR-181c-5p,
hsa-miR-181d-5p, hsa-miR-1827, hsa-miR-18a-3p, hsa-miR-18a-5p, hsa-miR-1910-3p, hsa-miR-1911-3p, hsa-miR-192-5p, hsa-miR-193b-3p, hsa-miR-197-3p, hsa-miR-1972, hsa-miR-19b-3p, hsa-miR-200a-5p, hsa-miR-200b-5p, hsa-miR-204-5p, hsa-miR-205-5p, hsa-miR-20a-5p, hsa-miR-20b-3p, hsa-miR-20b-5p, hsa-miR-21-5p, hsa-miR-211-3p, hsa-miR-211-5p, hsa-miR-214-3p, hsa-miR-214-5p, hsa-miR-215-5p, hsa-miR-216b-5p,
hsa-miR-219a-1-3p, hsa-miR-219a-2-3p, hsa-miR-219a-5p, hsa-miR-219b-3p, hsa-miR-221-3p, hsa-miR-223-5p, hsa-miR-224-5p, hsa-miR-24-3p, hsa-miR-2467-3p, hsa-miR-2682-5p, hsa-miR-26a-1-3p, hsa-miR-26a-2-3p, hsa-miR-26b-5p, hsa-miR-27a-3p, hsa-miR-27b-3p, hsa-miR-2861, hsa-miR-29b-3p, hsa-miR-302b-5p, hsa-miR-302c-5p, hsa-miR-302d-5p, hsa-miR-302f, hsa-miR-30a-5p, hsa-miR-30b-5p, hsa-miR-30c-5p, hsa-miR-30d-5p,
hsa-miR-30e-3p, hsa-miR-30e-5p, hsa-miR-31-5p, hsa-miR-3122, hsa-miR-3136-5p, hsa-miR-3150b-3p, hsa-miR-3153, hsa-miR-3160-3p, hsa-miR-3165, hsa-miR-3175, hsa-miR-3176, hsa-miR-3185, hsa-miR-3195, hsa-miR-32-3p, hsa-miR-324-5p, hsa-miR-329-3p, hsa-miR-329-5p, hsa-miR-335-5p, hsa-miR-33a-5p, hsa-miR-342-5p, hsa-miR-34b-5p, hsa-miR-3529-5p, hsa-miR-3609, hsa-miR-3612, hsa-miR-3619-5p,
hsa-miR-362-3p, hsa-miR-363-5p, hsa-miR-3664-5p, hsa-miR-3675-3p, hsa-miR-3679-3p, hsa-miR-3690, hsa-miR-374a-5p, hsa-miR-374b-5p, hsa-miR-376a-3p, hsa-miR-376c-3p, hsa-miR-377-5p, hsa-miR-378a-3p, hsa-miR-378a-5p, hsa-miR-379-5p, hsa-miR-382-3p, hsa-miR-3913-5p, hsa-miR-3927-3p, hsa-miR-3938, hsa-miR-3941, hsa-miR-423-5p, hsa-miR-4251, hsa-miR-4254, hsa-miR-4257, hsa-miR-4261, hsa-miR-4269,
hsa-miR-4279, hsa-miR-4290, hsa-miR-4311, hsa-miR-4316, hsa-miR-432-5p, hsa-miR-4324, hsa-miR-4433a-3p, hsa-miR-4433b-5p, hsa-miR-4434, hsa-miR-4438, hsa-miR-4439, hsa-miR-4446-5p, hsa-miR-4455, hsa-miR-4458, hsa-miR-4464, hsa-miR-4466, hsa-miR-4471, hsa-miR-4477a, hsa-miR-4483, hsa-miR-4487, hsa-miR-4495, hsa-miR-449c-5p, hsa-miR-4500, hsa-miR-4502, hsa-miR-450a-1-3p,
hsa-miR-450b-5p, hsa-miR-4513, hsa-miR-4514, hsa-miR-4516, hsa-miR-4517, hsa-miR-451b, hsa-miR-4524b-3p, hsa-miR-4531, hsa-miR-4641, hsa-miR-4642, hsa-miR-4646-3p, hsa-miR-4651, hsa-miR-4659a-3p, hsa-miR-4659b-3p, hsa-miR-4664-5p, hsa-miR-4689, hsa-miR-4690-3p, hsa-miR-4691-5p, hsa-miR-4692, hsa-miR-4701-3p, hsa-miR-4710, hsa-miR-4722-5p, hsa-miR-4731-5p, hsa-miR-4742-5p, hsa-miR-4748,
hsa-miR-4755-5p, hsa-miR-4766-5p, hsa-miR-4767, hsa-miR-4779, hsa-miR-4782-3p, hsa-miR-4784, hsa-miR-4789-3p, hsa-miR-4790-3p, hsa-miR-4795-3p, hsa-miR-4796-3p, hsa-miR-4803, hsa-miR-483-5p, hsa-miR-484, hsa-miR-488-5p, hsa-miR-493-3p, hsa-miR-494-3p, hsa-miR-495-3p, hsa-miR-5006-3p, hsa-miR-500a-5p, hsa-miR-501-5p, hsa-miR-504-3p, hsa-miR-5047, hsa-miR-519d-3p, hsa-miR-520d-5p, hsa-miR-524-5p,
hsa-miR-526b-3p, hsa-miR-544b, hsa-miR-548ac, hsa-miR-548ae-3p, hsa-miR-548ah-3p, hsa-miR-548ah-5p, hsa-miR-548aj-3p, hsa-miR-548am-3p, hsa-miR-548aq-3p, hsa-miR-548at-5p, hsa-miR-548au-3p, hsa-miR-548av-3p, hsa-miR-548az-5p, hsa-miR-548bb-3p, hsa-miR-548c-3p, hsa-miR-548d-3p, hsa-miR-548e-5p, hsa-miR-548g-3p, hsa-miR-548h-3p, hsa-miR-548j-3p, hsa-miR-548t-5p, hsa-miR-548x-3p, hsa-miR-548z, hsa-miR-552-3p, hsa-miR-558,
hsa-miR-5583-3p, hsa-miR-5589-5p, hsa-miR-561-3p, hsa-miR-5681a, hsa-miR-5685, hsa-miR-5688, hsa-miR-5691, hsa-miR-5692b, hsa-miR-5692c, hsa-miR-5703, hsa-miR-571, hsa-miR-580-3p, hsa-miR-590-3p, hsa-miR-600, hsa-miR-603, hsa-miR-605-3p, hsa-miR-608, hsa-miR-6086, hsa-miR-615-3p, hsa-miR-615-5p, hsa-miR-6165, hsa-miR-623, hsa-miR-624-3p, hsa-miR-639, hsa-miR-650,
hsa-miR-6511a-5p, hsa-miR-6513-5p, hsa-miR-6516-5p, hsa-miR-6715b-3p, hsa-miR-6715b-5p, hsa-miR-6721-5p, hsa-miR-6731-3p, hsa-miR-6733-5p, hsa-miR-6735-3p, hsa-miR-6736-5p, hsa-miR-6737-5p, hsa-miR-6739-5p, hsa-miR-6741-5p, hsa-miR-6745, hsa-miR-6747-5p, hsa-miR-6748-3p, hsa-miR-6749-5p, hsa-miR-675-5p, hsa-miR-6753-5p, hsa-miR-6756-5p, hsa-miR-6758-3p, hsa-miR-6758-5p, hsa-miR-6760-3p, hsa-miR-6766-3p, hsa-miR-6766-5p,
hsa-miR-6783-3p, hsa-miR-6783-5p, hsa-miR-6792-3p, hsa-miR-6795-3p, hsa-miR-6805-3p, hsa-miR-6807-5p, hsa-miR-6808-3p, hsa-miR-6809-5p, hsa-miR-6812-5p, hsa-miR-6816-3p, hsa-miR-6819-5p, hsa-miR-6826-3p, hsa-miR-6830-5p, hsa-miR-6831-5p, hsa-miR-6832-3p, hsa-miR-6835-3p, hsa-miR-6855-3p, hsa-miR-6856-3p, hsa-miR-6856-5p, hsa-miR-6857-3p, hsa-miR-6858-5p, hsa-miR-6880-5p, hsa-miR-6882-3p, hsa-miR-6887-3p, hsa-miR-6894-3p,
hsa-miR-6895-5p, hsa-miR-7106-5p, hsa-miR-7112-3p, hsa-miR-7112-5p, hsa-miR-7113-5p, hsa-miR-7151-3p, hsa-miR-7155-5p, hsa-miR-7156-3p, hsa-miR-744-5p, hsa-miR-758-3p, hsa-miR-761, hsa-miR-765, hsa-miR-769-5p, hsa-miR-7704, hsa-miR-7855-5p, hsa-miR-7973, hsa-miR-8059, hsa-miR-8071, hsa-miR-8485, hsa-miR-875-3p, hsa-miR-877-5p, hsa-miR-887-5p, hsa-miR-889-3p, hsa-miR-93-5p, hsa-miR-940,
hsa-miR-942-5p, hsa-miR-943, hsa-miR-96-5p, hsa-miR-98-5p
